sulfatide binding
Mus musculus, Gene Ontology annotations

Binding to sulfatide, also known as 3-O-sulfogalactosylceramide, SM4, or sulfated galactocerebroside. Sulfatide is a class of sulfoglycolipid, which are glycolipids that contain a sulfate group.

Identifier: GO:0120146
Synonyms: 3-O-sulfogalactosylceramide binding; SM4 binding; sulfated galactocerebroside binding
Parent terms: is a glycolipid binding
Aspect: molecular function
Evidence codes: IEA electronic annotation; ISO sequence orthology; ISS sequence or structural similarity

Genes annotated directly (6):
- Manf (mesencephalic astrocyte-derived neurotrophic factor): enables, IEA; ISO
- Tpp1 (tripeptidyl peptidase I): enables, ISS; IEA; ISO
- Ppt1 (palmitoyl-protein thioesterase 1): enables, ISS; ISO
- Trem2 (triggering receptor expressed on myeloid cells 2): enables, ISS (part of macrophage); IEA; ISO
- Cln3 (CLN3 lysosomal/endosomal transmembrane protein, battenin): enables, ISS; IEA; ISO
- Cln6 (ceroid-lipofuscinosis, neuronal 6): enables, ISO
